# MP_ABNORMAL_VOMERONASAL_ORGAN_PHYSIOLOGY

Organism: Mus musculus
Source: MSigDB 2026.2.Mm, Mammalian Phenotype Ontology

any functional anomaly of the tubular, crescent-sensory organ with a luminal epithelium that contains chemosensitive receptor cells with microvilli that are thought to detect pheromones and transmit signals to the remainder of the accessory olfactory system; the organ lies at the base the nasal cavity and is split into two, separated by the nasal septum

Members (6):
- Nrp2 (neuropilin 2)
- Vmn2r26 (vomeronasal 2, receptor 26)
- Fpr3 (formyl peptide receptor 3)
- Trpc2 (transient receptor potential cation channel, subfamily C, member 2)
- Plcb2 (phospholipase C, beta 2)
- Vmn2r116 (vomeronasal 2, receptor 116)

Exact source: MP:0013596
